Gene list: sensory perception of sour taste
Species: Homo sapiens
Database: Harmonizome dataset GO Biological Process Annotations 2023
Description: The series of events required to receive a sour taste stimulus, convert it to a molecular signal, and recognize and characterize the signal. This is a neurological process. (Gene Ontology, GO_0050915)
Link: http://amigo.geneontology.org/amigo/term/GO_0050915
Set type: biological process
Association: gene-biological process associations from curated gene annotations
Measurement: association by literature curation

Genes (9):
- ASIC1 (acid sensing ion channel subunit 1)
- ASIC2 (acid sensing ion channel subunit 2)
- ASIC3 (acid sensing ion channel subunit 3)
- PKD1L3 (polycystin 1 like 3, transient receptor potential channel interacting)
- PKD2L1 (polycystin 2 like 1, transient receptor potential cation channel)
- SCNN1A (sodium channel epithelial 1 subunit alpha)
- SCNN1B (sodium channel epithelial 1 subunit beta)
- SCNN1D (sodium channel epithelial 1 subunit delta)
- SCNN1G (sodium channel epithelial 1 subunit gamma)
